Organism: Homo sapiens
Source: Harmonizome
Anatomical structure and cell type biomarker annotations from the HuBMAP ASCT+B tables

## Brain_CT2_DLCT6b 108
Genes: ADAMTSL1, SEMA3E

## Lymph vasculature_CT1_lymphatic endothelial cell
Genes: FLT4

## Brain_CT2_CGE 279
Genes: CXCL14, DOCK8, FREM2

## Spleen_CT1_cDC2 myeloid dendritic cell
Genes: CLEC10A

## Spleen_CT2_Splenic Stromal Sheath Cell
Genes: CXCL13

## Brain_CT2_DG 201
Genes: SLC47A1

## Brain_CT2_Splat 235
Genes: NOS1, NPY

## Brain_CT2_Splat 341
Genes: EBF2, EBF3

## Brain_CT2_MGE 249
Genes: RSPO3, SEMA3A, SOX6, SST, TRPC7

## Brain_CT2_CA13 187
Genes: GABRQ, ITGA4

## Knee_CT2_Prehypertrophic Chondrocyte
Genes: C11orf96, FST, INHBA

## Brain_CT2_Splat 421
Genes: ESR1, STK32B

## Palatine tonsil_CT1_T cell
Genes: CD27, CD4, CD8A

## Brain_CT2_DLCT6b 112
Genes: SULF1

## Brain_CT2_Exc L3-5 FEZF2 ASGR2
Genes: OR51E2

## Brain_CT2_MGE 243
Genes: CALB1, EYA4, PENK

## Brain_CT2_LRL 319
Genes: FAM114A1

## Fallopian tube_CT1_Endothelial cell
Genes: CLDN5

## Brain_CT2_Exc L5 THEMIS SLC22A18
Genes: BTNL9, CCBE1, SLC7A11

## Peripheral nervous system_CT3_submandibular ganglion nNOS neuron
Genes: NOS1

## Brain_CT2_Amex 153
Genes: PPP1R1C

## Prostate gland_CT2_ionocyte epithelia
Genes: ATP6V0A4, DGKI, FOXI1

## Brain_CT2_MGE 251
Genes: ADGRG6, RELN, SST

## Brain_CT2_Exc L5-6 THEMIS TNFAIP6
Genes: LTBP1, TSHZ2

## Brain_CT2_Splat 339
Genes: MEIS1, SLC6A5

## Brain_CT2_Astro 58
Genes: FGFR3, ID3

## Brain_CT2_Thex 460
Genes: DMRTA1

## Spleen_CT1_cDC1 myeloid dendritic cell
Genes: CLEC9A, XCR1

## Brain_CT2_Splat 364
Genes: NDST4, TFAP2D

## Brain_CT2_CA13 188
Genes: CCBE1, COL24A1, CTXND1


Collection: HuBMAP ASCT+B Annotations
